ZNF284 (zinc finger protein 284)
Homo sapiens, ChEA3 tissue library, breast

Content: genes co-expressed with the factor in samples of this tissue

Co-expressed genes (300):
ZNF99, MAS1, MIR9-1HG, AC005281.1, RP11-448N11.3, PCDHB1, LRRC2, SCLY, SLC3A1, ABHD1, LRP2BP, AC083899.1, ZNF268, MTND1P10, PPIL6, FBXO48, GRIA4, AC006366.3, CCR4, CTD-2521M24.4, ERN2, PGBD4, ALG14, CRPPA, AMER3,
MS4A10, CACNA1A, PABPC1P11, RAB2B, SAG, POU5F2, ZNF382, ABRAXAS1, MOGAT3, ZNF383, RPGRIP1L, OR7D2, LRRC36, TBR1, GPALPP1, PRSS40A, CA5A, RP11-346I3.2, MORN3, KCTD16, HIF3A, OLA1P2, DNAJC18, HELB, KCNV1,
ASB18, GPLD1, RP11-507M3.1, GCM1, ZNF850, BCORP1, ZNF563, GPR35, DZANK1, IDO2, AC074141.3, ACYP2, ZNF70, SUZ12P1, MYO3B, CEP41, GALR1, LRRC49, NOL9, SLC51A, LILRA2, INTS6, MTCO1P25, CHST12, RP11-373F14.2,
C2orf92, ZNF891, TRMT9B, IL5RA, RP11-109F19.1, MTND3P3, RP11-444E17.6, AC006335.6, RHD, TRIM60P11Y, OFD1P16Y, ZNF546, RP11-19P22.3, IYD, RP11-108F14.1, MIXL1, USP9YP12, RP4-655C5.7, TRBV22OR9-2, RBMY2YP, MPLKIP, USP9YP18, ZNF286B, TSPY12P, RP11-160K17.1,
PCBD2, MEIOC, SLC26A4, PRAM1, TSPY18P, TSPY19P, USP9YP8, LL22NC03-23C6.15, OR8I4P, TSPY22P, GU182353.5, ZNF529, DLGAP5P1, ZNF674, AC025335.1, AC087651.1, UQCRHL, ANKRD45, AL645922.1, CR753845.1, USP9YP30, ZNF736P4Y, DDX25, ZNF487, FHIT,
PPP5D1P, IGHVIII-5-1, RP11-483E23.12, RP11-536P16.11, AC010518.3, ABC12-47043100G14.2, AC005042.1, AC006499.9, AC007742.3, AC008622.1, AC008641.1, AC010518.2, AC011380.1, AC012363.1, AC016734.1, AC018902.1, AC022210.1, AC026449.1, AC055866.1, AC069499.1, AC073130.2, AC098784.1, AC104581.1, AC105009.1, AL135842.1,
AL138751.1, AL158839.1, AL356135.1, AP001888.1, CDY17P, CH17-184J24.2, CH17-184J24.3, CH17-184J24.4, CH17-220P3.1, CH17-220P3.2, CH17-220P3.3, CR759815.1, CR847794.1, GPM6BP1, GPM6BP2, GU182354.3, GU182358.3, HSFY6P, HSFY7P, HSFY8P, IGHD1-1, IGHD1-14, IGHD1-20, IGHD1-26, IGHD1-7,
IGHD1OR15-1A, IGHD1OR15-1B, IGHD2-21, IGHD2-8, IGHD4-11, IGHD4-17, IGHD4-23, IGHD4-4, IGHD4OR15-4A, IGHD4OR15-4B, IGHD5-12, IGHD5-18, IGHD5-24, IGHD5-5, IGHD5OR15-5A, IGHD5OR15-5B, IGHD6-13, IGHD6-19, IGHD6-25, IGHD6-6, IGHD7-27, IGHVII-15-1, IGHVIII-22-2, MICG, NMTRS-TGA3-1,
OFD1P13Y, RAB9AP2, RAB9AP5, RP1-66C13.2, RP11-145M9.2, RP11-157B13.10, RP11-324E6.8, RP11-467N20.8, RP5-1174J21.1, RP6-166C19.18, RP6-166C19.23, ELOCP10, ELOCP11, ELOCP15, ELOCP16, ELOCP26, ELOCP34, ELOCP4, ELOCP5, ELOCP8, TRBD1, TRDD1, TRDD2, TRDD3, TRIM60P10Y,
TRIM60P9Y, TSPY16P, USP9YP17, USP9YP23, USP9YP24, WI2-1043J20.1, ZNF736P12Y, ZNF736P2Y, RP11-932O9.3, RP11-147B8.3, GU182339.6, RP11-1437A8.2, RP11-395E19.5, RP11-356K22.1, RP11-32B5.4, BPY2DP, AC063956.1, AC063956.2, CTD-3216D2.4, USP9YP22, AC010086.5, RBMY2OP, AL162426.1, CTA-21C21.1, RP11-541G7.4,
ZNF688, GU182339.12, GU182347.12, RP6-166C19.12, RP6-166C19.13, RP6-166C19.15, RP6-166C19.19, RP6-166C19.21, TRIM60P5Y, SYT5, HPRT1P3, RP11-657G5.2, U2AF1L4, RP11-31A23.1, RP11-441G8.1, C10orf67, RP11-213L8.1, RP11-317O24.3, RP11-344N17.13, IGLJ5, BTG4P1, PSPN, AC008686.1, SNX29P2, ZNF154,
RP1-37N7.7, ZNF100, HSFY5P, RP11-1O2.2, RP11-23E10.5, ZNF347, CTC-550B14.10, CDY19P, MTCYBP6, TSPY21P, AC017019.1, RP11-148O7.2, USP9YP33, RP11-105L10.1, IGHVIII-67-2, AC009491.1, AC126407.1, CDY15P, RBMY2UP, SLC36A2, AL049872.1, ZNF826P, CTSLP2, RP11-822P1.1, RP11-44F14.1
